Disease: bradyopsia 2
Species: Homo sapiens
Database: Alliance of Genome Resources disease annotations
Description: A braydopsia that has material basis in homozygous mutation in the RGS9BP gene on chromosome 19q13.
Identifier: DOID:0070364
Synonyms: PERRS2; prolonged electroretinal response suppression-2; RGS9BP-RELATED DISORDERS
Parent terms: is a bradyopsia
Evidence codes: IAGP association of genotype and phenotype

Associated genes (1):
- RGS9BP (regulator of G protein signaling 9 binding protein): implicated, IAGP
